GO term: negative regulation of mitochondrial depolarization
Species: Bos taurus
Database: Gene Ontology annotations
Description: Any process that stops, prevents, or reduces the frequency, rate or extent of the change in the membrane potential of the mitochondria from negative to positive.
Identifier: GO:0051902
Synonyms: down regulation of mitochondrial depolarization; down-regulation of mitochondrial depolarization; downregulation of mitochondrial depolarization
Parent terms: is a regulation of mitochondrial depolarization; is a negative regulation of membrane depolarization
Regulates: negatively regulates mitochondrial depolarization
Aspect: biological process
Evidence codes: IEA electronic annotation; ISS sequence or structural similarity

Genes annotated directly (3):
- ALB (albumin): involved in, IEA; ISS
- IFI6 (interferon alpha inducible protein 6): involved in, ISS
- SRC (SRC proto-oncogene, non-receptor tyrosine kinase): involved in, IEA
